Organism: Homo sapiens
Source: MSigDB 2026.2.Hs, GO biological process

Members (12):
KRI1, FCF1, RCL1, RRS1, NOP14, UTP20, ABT1, RPP40, RPS21, RRP9, NOP9, POP1

Gene list: GOBP_ENDONUCLEOLYTIC_CLEAVAGE_IN_ITS1_TO_SEPARATE_SSU_RRNA_FROM_5_8S_RRNA_AND_LSU_RRNA_FROM_TRICISTRONIC_RRNA_TRANSCRIPT_SSU_RRNA_5_8S_RRNA_LSU_RRNA
endonucleolytic cleavage in ITS1 to separate SSU-rRNA from 5.8S rRNA and LSU-rRNA from tricistronic rRNA transcript (SSU-rRNA, 5.8S rRNA, LSU-rRNA)
Exact source: GO:0000447
